microRNA set: PUF60
Species: Homo sapiens
Database: miEAA, NPInter mature

microRNAs (14):
hsa-miR-145-3p, hsa-miR-149-3p, hsa-miR-152-3p, hsa-miR-192-3p, hsa-miR-193b-3p, hsa-miR-199a-5p, hsa-miR-199b-5p, hsa-miR-215-5p, hsa-miR-296-3p, hsa-miR-370-3p, hsa-miR-5195-3p, hsa-miR-6893-3p, hsa-miR-874-3p, hsa-miR-93-3p
